Organism: Rattus norvegicus
Source: Rat Genome Database disease ontology annotations
Evidence codes: ISO sequence orthology

Genes annotated directly (1):
- Msx2 (msh homeobox 2): ISO from CTD; ISO from OMIM; ISO from ClinVar PMID:10742103

Disease: craniosynostosis 2
A craniosynostosis characterized by a highly variable craniosynostosis with frontal bossing, turribrachycephaly and cloverleaf skull anomaly that has material basis in heterozygous mutation in the MSX2 gene on chromosome 5q35.
Identifier: DOID:0061009
Synonyms: craniosynostosis, Boston-type; craniosynostosis, type 2; craniosynostosis, Warman-type; CRS2; CSB; Warman-Mulliken-Hayward syndrome
Parent terms: is a autosomal dominant disease; is a visual epilepsy; is a syndrome; is a craniosynostosis
